Organism: Homo sapiens
Source: Harmonizome dataset Pathway Commons Protein-Protein Interactions
Set type: interacting protein
Association: protein-protein associations from low-throughput or high-throughput protein-protein interaction data
Measurement: association by data aggregation

Genes (463):
RPS23, EIF3B, ILF3, CCDC86, MRPS31, SSBP1, SNRNP200, PPP1R10, CSTF1, PTBP1, SNRPD1, RPS10, CSTF2, UBC, LARP1, PPIL4, SUPT5H, POLR2B, SNRNP70, DDB1, RBM19, S100A10, AIMP2, RBM26, UBE2I,
EIF3H, KPNA2, SMARCC1, RPS2, HNRNPH1, ZCCHC8, PCBP1, YBX1, MRPL11, SAFB2, EIF4G1, HNRNPH3, RSL1D1, H1-5, POLG2, MRPS2, HNRNPAB, RPS6, HNRNPF, KHDRBS2, FMR1, IGF2BP1, AP2B1, POLR2C, RCC1,
ZC3HAV1, RARS2, RPS3, GTF2I, PRPF19, CAPRIN1, H1-2, DDX1, XRCC5, TAF15, DHX9, BUD23, DHX16, KIFC1, CCAR1, RPS7, POLDIP3, RPL7A, RTRAF, SND1, PEG10, RPL21, SF3A1, TIAL1, RPL8,
PRPF31, XRCC1, C1QBP, RBM42, HPSE, QARS, FXR1, LARP4, MATR3, RPL23A, RPL5, LSM7, EIF3G, EIF3D, DBR1, GTPBP10, DARS2, HNRNPM, YWHAE, TARDBP, MRM1, STRAP, MRPS23, ZNF787, SGPL1,
EWSR1, MRPS14, PKP3, H1-0, SYMPK, CAVIN1, RPL19, SRSF7, POLR2D, DARS1, RPP38, COL17A1, RPL32, PLOD2, POLR1G, CHCHD1, SART1, EIF4H, NSUN2, POLR2H, SRSF2, RPS3A, TUBB, DDX21, HNRNPA2B1,
SF3A3, HMGB2, SF3B2, ATXN2L, HNRNPU, TMEM109, NAA38, SEPTIN9, DDX54, DDX23, NOP14, MRPS18B, RPS14, GEMIN5, RBM14, TMEM214, COLGALT1, POLD3, SNRPB2, XRCC6, ATP5PB, EFTUD2, RPS15A, PCBP2, SF3B1,
TMPO, SLIRP, RPS13, H1-3, AUH, RPL27A, RBM3, RRP12, TFB2M, RAN, HNRNPUL2, EIF4B, RFC2, LDHA, SF3A2, E2F4, CPT1A, LSM2, RPS8, YARS2, ALYREF, SRP14, YBX3, MAP4, PTCD3,
CPSF1, NOP53, RPS12, IGF2BP3, LIN28B, MTDH, BUD31, U2SURP, KPNA3, CCDC88C, SF3B5, MOGS, DDX17, TFAM, DDX56, PRPF6, PLK1, CTNND1, NUCLEOLIN, RPA1, DDX47, THRAP3, PSPC1, SNRPD3, PRPF3,
RPS29, NAT10, RPL22, EIF3A, SNRPA1, RPA2, MRPS27, POLR2I, ZFP91, RPS28, EXOSC4, MTHFD1, PABPC1, ILF2, CSTF3, PARP2, CNBP, TRMT6, U2AF1, NXF1, HMGB1, SF3B4, SYNE1, RFC4, NOA1,
RPS4X, AIMP1, POLR3C, FASTKD2, ANXA2, RPS9, SREK1, MRPS9, SEPTIN7, DDX5, SOX15, SUB1, SRSF6, CCDC59, MARS1, UGP2, MRPS18C, POLR1C, TRMT112, POLR1A, MGME1, CENPV, CKAP5, PNO1, XPA,
ERH, AURKB, CCNF, SUMO3, HSPA1B, ATIC, RPS11, POLD1, LYZ, SLC1A3, RPS18, IARS1, MSH3, RANBP2, FAM120A, TOP1, NRF1, USP10, RECQL, PES1, EIF3M, HTATSF1, MRPS34, RPS27, POLR2E,
PPP1R12A, FBL, CSDE1, ATP5F1C, CHTF18, ZC3H15, CRYBG1, RFC1, PTPN12, EIF3I, SFPQ, RPS25, SRP9, DDX18, LRPPRC, FUBP3, HPDL, PRKDC, PABPN1, DDX50, TUFM, RTCB, DHX15, RPA3, PRDX3,
RBM15, HNRNPA0, KARS1, ASF1A, C19orf53, AHNAK, TRMT61A, RBM39, CDC42, PRPF4, SRSF1, CELF1, CDK1, USP39, DDB2, ATAD3A, LAD1, ASPH, NHERF2, SRSF11, RPS24, MSH2, KCTD12, API5, SUMO1,
U2AF2, KHDRBS1, FGFBP1, RPL24, HNRNPC, GVINP1, PPP1CA, NUDT21, HNRNPA3, MARK2, RANGAP1, MRPS35, XRN2, EIF3K, PNPLA6, SHMT2, RPL23, MCM3, APP, EIF3F, FUS, RBMX, MCM5, CAMK2G, H4C6,
KHSRP, RPL31, DAZAP1, SEPTIN2, PTBP3, TRIM28, ATM, BICD2, RBM27, FIP1L1, EHHADH, MED1, ACLY, HNRNPL, HNRNPDL, RPL17, G3BP2, FUBP1, DNAJC9, SNRPD2, H1-4, RPL38, EMG1, PRRC2C, KPNB1,
G3BP1, IFI16, RPL26, LSM14A, HSPA9, EXOSC5, PPIG, SLC25A3, SYNCRIP, DAP3, SERBP1, TRIM25, KPNA4, MCM4, TRIM29, SRSF4, IGF2BP2, EEF1E1, PLOD3, MTREX, NPM1, YTHDF3, UBE4B, HSPA8, LSM6,
LARS1, METTL17, H1-10, USP15, POLRMT, RANBP1, EPRS1, PRPF8, SRSF5, CPSF2, LRRC59, EIF3E, RPL36A, LDHB, DDX46, PUF60, RPLP2, EIF3C, DDX6, PLEC, CPSF6, MRPS28, TOX4, SF3B3, HSD17B4,
RGPD6, HNRNPR, HDLBP, DIS3, MRPS7, CPSF7, CKAP4, TP53, HMGB3, POLR2A, DDX3X, CHERP, NUFIP2, SPATS2L, HNRNPA1, RPL26L1, TSLIG3B, LIG3, ELAVL1, TDRD5, EIF3L, RPS26, RPS17, SRPRB, MPG,
HNRNPK, CDC5L, MRPS11, LSM3, SRSF3, NELFB, CIRBP, PARP1, NONO, IQGAP1, HNRNPD, RARS1, RPL35

Set: NUSAP1
nucleolar and spindle associated protein 1. NUSAP1 is a nucleolar-spindle-associated protein that plays a role in spindle microtubule organization (Raemaekers et al., 2003 [PubMed 12963707]).[supplied by OMIM, Jun 2009] (NCBI Entrez Gene Database, 51203)
Link: http://www.ncbi.nlm.nih.gov/gene/51203
